# epiboly

Organism: Danio rerio
Source: Gene Ontology annotations
Aspect: biological process
Evidence codes: IGI genetic interaction; IMP mutant phenotype; TAS traceable author statement

The expansion of one cell sheet over other cells or yolk.

Genes annotated directly (12):
- bcl2l10 (BCL2 like 10): acts upstream of or within, IMP PMID:24518293
- kcnb1 (potassium voltage-gated channel subfamily B member 1): acts upstream of or within, IMP PMID:27729411
- eomesa (eomesodermin homolog a): acts upstream of or within, IMP PMID:29180568; TAS PMID:29180568
- popdc1 (popeye domain cAMP effector 1): acts upstream of or within, IMP PMID:23019331
- gab1 (GRB2 associated binding protein 1): acts upstream of or within, IMP PMID:29408807
- vgll4a (vestigial-like family member 4a): acts upstream of or within, IMP PMID:38444829
- ezrb (ezrin b): acts upstream of or within, IMP PMID:26358752
- syne2b (spectrin repeat containing, nuclear envelope 2b): acts upstream of or within, IMP PMID:34222245
- g6pd (glucose-6-phosphate dehydrogenase): acts upstream of or within, IMP PMID:29317613
- grhl3 (grainyhead like transcription factor 3): acts upstream of or within, IGI with ZFIN:ZDB-MRPHLNO-101108-8, ZFIN:ZDB-MRPHLNO-130215-2 PMID:28886269
- grhl1 (grainyhead like transcription factor 1): acts upstream of or within, IGI with ZFIN:ZDB-MRPHLNO-101108-8, ZFIN:ZDB-MRPHLNO-130215-2 PMID:28886269
- pou5f3 (POU domain, class 5, transcription factor 3): acts upstream of or within, IMP PMID:23484854

Further genes annotated to more specific terms (37):
- aplnra (apelin receptor a)
- arhgap24 (Rho GTPase activating protein 24)
- arhgef7b (Rho guanine nucleotide exchange factor 7b)
- cdh1 (cadherin 1, type 1, E-cadherin (epithelial))
- cdh13 (cadherin 13, H-cadherin (heart))
- cdh26.1 (cadherin 26, tandem duplicate 1)
- cdh28 (cadherin 28)
- cdh30 (cadherin 30)
- cdh31 (cadherin 31)
- chuk (component of inhibitor of nuclear factor kappa B kinase complex)
- cyth1a (cytohesin 1a)
- cyth1b (cytohesin 1b)
- cyth3a (cytohesin 3a)
- cyth4a (cytohesin 4a)
- diaph2 (diaphanous related formin 2)
- dsc2l (desmocollin 2 like)
- dsg2.1 (desmoglein 2, tandem duplicate 1)
- dsg2.2 (desmoglein 2, tandem duplicate 2)
- dsg2l (desmoglein 2 like)
- epcam (epithelial cell adhesion molecule)
- map9 (microtubule-associated protein 9)
- megf8 (multiple EGF-like-domains 8)
- npc1 (Niemann-Pick disease, type C1)
- pcdh18a (protocadherin 18a)
- pfn1 (profilin 1)
- rhoaa (ras homolog gene family, member Aa)
- rhoab (ras homolog gene family, member Ab)
- rhoac (ras homolog gene family, member Ac)
- rhocb (ras homolog family member Cb)
- rnf111 (ring finger protein 111)
- satb2 (SATB homeobox 2)
- sdc3 (syndecan 3)
- sdc4 (syndecan 4)
- si:ch211-247j9.1 (si:ch211-247j9.1)
- si:dkey-30c15.12 (si:dkey-30c15.12)
- slc39a10 (solute carrier family 39 member 10)
- sox19b (SRY-box transcription factor 19b)

Identifier: GO:0090504
Parent terms: is a morphogenesis of an epithelial sheet
Child terms with annotated genes: epiboly involved in gastrulation with mouth forming second (32); epiboly involved in wound healing (6)
